Organism: Candida parapsilosis CDC317
Source: Gene Ontology annotations
Aspect: molecular function
Evidence codes: IEA electronic annotation

Genes annotated directly (1):
- TRP3 (bifunctional anthranilate synthase/indole-3-glycerol-phosphate synthase): enables, IEA

GO term: phosphoribosylanthranilate isomerase activity
Catalysis of the reaction: N-(5-phospho-beta-D-ribosyl)anthranilate = 1-(2-carboxyphenylamino)-1-deoxy-D-ribulose 5-phosphate.
Identifier: GO:0004640
Parent terms: is a intramolecular oxidoreductase activity, interconverting aldoses and ketoses
